# NFKBIB

Organism: Homo sapiens
Source: miEAA, miRTarBase mature

microRNAs (19):
hsa-miR-1267 hsa-miR-1289 hsa-miR-20a-5p hsa-miR-3198 hsa-miR-3658 hsa-miR-367-5p hsa-miR-4294 hsa-miR-4309 hsa-miR-4423-5p hsa-miR-4426 hsa-miR-4534 hsa-miR-4647 hsa-miR-4662b hsa-miR-6501-5p hsa-miR-6514-5p hsa-miR-6812-3p hsa-miR-744-3p hsa-miR-7856-5p hsa-miR-8082
